Organism: Homo sapiens
Source: Harmonizome dataset CTD Gene-Chemical Interactions
Set type: chemical
Association: gene-chemical associations by manual literature curation
Measurement: association by literature curation

Genes (9):
- CHRNA4 (cholinergic receptor nicotinic alpha 4 subunit)
- CHRNB2 (cholinergic receptor nicotinic beta 2 subunit)
- CREB1 (cAMP responsive element binding protein 1)
- GFAP (glial fibrillary acidic protein)
- GRIK1 (glutamate ionotropic receptor kainate type subunit 1)
- GRIN2B (glutamate ionotropic receptor NMDA type subunit 2B)
- NEFL (neurofilament light chain)
- NEFM (neurofilament medium chain)
- VIM (vimentin)

Gene set: Excitatory Amino Acid Antagonists
Any substance which inhibits the action of receptors for excitatory amino acids. (Chemical Entities of Biological Interest Ontology, CHEBI_60798)
Link: http://ctdbase.org/detail.go?type=chem&acc=D018691
